Organism: Danio rerio
Source: FishEnrichr library GO Biological Process 2018
Set type: genes annotated to a Gene Ontology biological process

Genes (9):
- aldh6a1 (aldehyde dehydrogenase 6 family, member A1)
- bckdha (branched chain keto acid dehydrogenase E1 subunit alpha)
- bckdhb (branched chain keto acid dehydrogenase E1 subunit beta)
- hibadha (3-hydroxyisobutyrate dehydrogenase a)
- hibadhb (3-hydroxyisobutyrate dehydrogenase b)
- hmgcl (3-hydroxy-3-methylglutaryl-CoA lyase)
- hmgcll1 (3-hydroxy-3-methylglutaryl-CoA lyase like 1)
- mccc2 (methylcrotonyl-CoA carboxylase subunit 2)
- si:ch211-198n5

Gene set: branched-chain amino acid catabolic process (GO:0009083)
